microRNA set: UCACAGU
Species: Homo sapiens
Database: miEAA, miRBase Seed family mature

microRNAs (3):
hsa-miR-9985, hsa-miR-27b-3p, hsa-miR-27a-3p
